Phenotype: embryonic abdominal segment 11
Species: Drosophila melanogaster
Database: FlyBase phenotype annotations (phenotypic class, or the anatomical structure affected)
Description: Any abdominal segment 11 of the embryo.
Identifier: FBbt:00000183
Parent terms: is a abdominal segment 11; is a embryonic terminal segment; part of embryonic telson

Genes whose perturbation gives this phenotype (17):
- Raf (Raf oncogene): Raf<6> PMID:3926563; Raf<5> PMID:3926563; Raf<7> (non-rescuable maternal effect) PMID:3926563
- pum (pumilio): pum<unspecified>
- osk (oskar): osk<unspecified>
- bcd (bicoid): bcd<unspecified>
- alb (alberich): alb<404>
- rl (rolled): rl<Sem> (maternal effect) PMID:8124723
- tud (tudor): tud<unspecified> (maternal effect)
- put (punt): put<62> (heat sensitive) PMID:9504926; put<10460> (heat sensitive) PMID:9504926; put<51> (heat sensitive) PMID:9504926; 1 more
- kni (knirps): kni<IIIE48>
- Pc (Polycomb): Pc<unspecified>
- nanos (nanos): nanos<L7>; nanos<unspecified>
- swa (swallow): swa<unspecified>
- psq (pipsqueak): psq<RV34a> (maternal effect) PMID:8306882; psq<HK38> (maternal effect) PMID:8306882; psq<P4> (maternal effect) PMID:8306882; 2 more
- Pcl (Polycomblike): Pcl<unspecified>
- stau (staufen): stau<unspecified>
- vls (valois): vls<unspecified> (maternal effect)
- vas (vasa): vas<unspecified>
